Organism: Mus musculus
Source: Enrichr library TRANSFAC and JASPAR PWMs
Set type: genes with a predicted binding motif of a transcription factor near the promoter
Resource: http://jaspar.genereg.net/html/DOWNLOAD/

Genes (205):
Habp2, Fam170b, Upf3a, Pdgfc, Pde4dip, Bcl2l15, Teddm3, Slc6a17, Mtus1, Bpifb3, Masp2, Mug1, Pcmtd2, Izumo3, Vasn, Dmrtc1b, Rbp4, Dytn, Hsd17b10, Or4p7, Lgi1, Tex2, Zfp647, 4930563M21Rik, Gm1123,
Iyd, Prrx1, Or52s19, Prdm16, Efna1, Anxa11, Fnd3c2, Rab36, Anxa9, Ubap2l, Cc2d1a, Mak16, Nt5dc3, Or13a24, Magoh, Slc44a1, Cadm4, Mas1, Zfp623, Tnpo3, Nyx, Or7g31, Klk11, Mef2d, Slc22a4,
Or52k2, Spmip3, Ccdc54, Gatd1, Pcdh10, D630039A03Rik, Trp53i11, Qsox1, Nek8, Cnbp, Chn1, Zyg11a, Entpd6, Psmc2, Ncor2, Mmp13, BC023829, Nms, Bloc1s5, Cldnd1, OLFR301, Gmfg, Srm, Alox12e, Or2ah1,
Ccr5, Ssr1, Nol4, Prdm9, Agr2, Fam43a, Or5p55, Wfdc3, Eif1, Fcgrt, Kif6, Ppp1r3f, Ino80d, Dmbx1, C2cd2, Spink14, Foxc2, Adamts7, A4galt, Zfp106, Rars1, Rpl18a, Acbd5, Acadl, Rpp21,
Arfgap1, Zfp30, Syt1, Synj2, Pfkm, Negr1, Phox2b, Itk, Tcf7l2, Relch, Ddx20, Fmc1, Taar7a, Daam2, Dnaaf6rt, Krtap17-1, Cog3, Tlcd1, Satb1, Pias3, Hoxb3, Rcvrn, Brwd1, Dhh, Kctd19,
Snx12, Lrrc46, Cxxc4, Ccdc141, Skint1, Cbfa2t3, Or8b48, Cenpo, Ino80b, Axin2, Poc5, Or7g18, Sc5d, Cldn34b2, Fam227b, Msx3, Phactr1, Bltp2, MLL2, Or5an1, Rbfox2, Hdgfl3, Zbtb7b, Gbp5, Tmco1,
Gpatch8, Snd1, Apobr, Adgrf1, Dscaml1, Dpyd, Psg16, Gm5886, Ctsb, Hunk, Tmem38b, Or2v1, Cers6, Zfp799, Rad9a, Mrpl10, Ranbp6, Frrs1, Cpt1a, Or7g20, Cyp2r1, Surf6, Rpa3, Zfp354c, Prss51,
Kbtbd12, Cryz, Klhdc7a, Hax1, Pacrgl, Mc3r, Or9a2, Nepn, Stap1, Sprr3, Rdh14, Ndfip1, Cnga2, Tmc1, Tex21, Slc16a10, Heph, Lrrc72, Tmem135, Rif1, Or56b1, Gm15427, Cln3, Utp23, Mcc,
Rtn4, Itgb3, Mybbp1a, Gm7168, Coq2

Set: FOXF1 (mouse)
